ZNF134 (zinc finger protein 134)
Homo sapiens, ChEA3 tissue library, breast

Content: genes co-expressed with the factor in samples of this tissue

Co-expressed genes (300):
ZNF304, ZNF211, ZNF772, NAA35, ZNF418, ZNF614, ZNF416, ZNF155, ZNF420, USP38, ZNF749, ZNF260, ZNF551, TRAF6, RLF, ZNF776, SLC30A6, ABHD17B, LRIF1, ZNF701, ZNF510, CWC22, ADAM17, ZNF148, SBNO1,
ZNF180, ZNF606, OSBPL11, ALG2, ZNF417, ICE1, STAM2, PWWP2A, ZNF12, WDR47, APC, TMEM184C, MAP10, ZNF28, GSK3B, ZNF140, ZNF267, JARID2, ZNF845, ZBTB6, DDI2, ZBTB24, ZNF184, PRMT9, ASTE1,
ZNF468, EPC2, CTD-2331H12.8, CDYL, DDX6, MAP3K2, RBAK, ERCC6L2, TOPORS, ATP2B1, C14orf119, LNX2, ZNF322, THUMPD3, KDM6A, RAB3GAP1, RIOK2, ZNF625-ZNF20, CREB1, WAPL, BCLAF1, KLHL28, R3HCC1L, FIP1L1, ORC2,
MGA, ZNF654, PSEN1, PMS2, ZNF222, STAM, BMPR2, RANBP2, IVNS1ABP, KIF27, ZNF8-ERVK3-1, XPR1, MFAP1, FHIP2A, CTCF, MBD4, NHS, MED21, ZNF561, NAA25, KBTBD2, PPP1R12A, ZSCAN26, ZBTB49, ZNF132,
ZNF564, UBR5, INIP, METTL14, PTPRK, MAP4K3, ZNF84, ZNF223, AL109923.1, GAPVD1, SSR1, AC084219.2, ZDHHC17, TCP11L2, ASB7, RBM12, ZNF254, ZBED6, ZNF627, ZZZ3, UBA6, GTF3C4, ZNF460, ZNF324, TIGD7,
RC3H1, ZNF227, ZFR, PLAA, ZNF14, ZSWIM6, ARL13B, BLOC1S5-TXNDC5, SUV39H2, LEMD3, WAC, RAB33B, RAB22A, KPNA4, ZNF525, HOMER1, MAN2A1, CAPRIN1, MIER3, RP11-270F18.2, RHOQP1, BTBD7, ZNF597, SPAST, SCAMP1,
TMCC1, USP32P3, SLC49A4, RNF111, RBBP9, RNF34, STX17, PPP4R2, SRFBP1, UBE2G1, HNRNPLL, SOCS4, MARCHF7, UTP15, GNA13, N4BP1, ZNF112, ARB2BP, CUL2, NANP, GMCL1, ZNF451, RNMT, FRYL, SF3A3P1,
LATS1, RIOK1, LYSMD3, ZFP1, ZFX, NUP153, SETX, PIK3C2A, CCNT2, EPHA4, INPP4B, DDX20, PHF3, TMEM161B, ZNF329, GTF2A1, FAT1, G3BP2, DNAJC27, NFYA, USP9X, CHD8, CCDC186, SLC35F5, PDCL,
C18ORF21, TMX1, FBXO30, MRPS31, ZFP82, NKIRAS1, LNPK, ZNF253, RLIM, CSNK1G1, MAP2K4, RP11-15H20.8, ZNF394, BRAP, SLC9A6, TRIT1, ENTPD7, RP11-359H18.2, SPAG9, ING3, FAR1, ACTR8, RC3H2, RAMAC, CEP350,
DICER1, WASF4P, NCBP1, SLC39A10, ITGAV, ZBTB1, ZNF550, ZBED8L, TARS1, SP3, CDK17, GPBP1L1, CEMIP2, ARL5B, ZBTB33, ACBD3, AFF4, DHX57, RP11-809N8.6, RNGTT, POLR2D, NIPA1, EDRF1, ZFP92, ZNF252P,
ZBTB21, UBR3, AMMECR1, BLOC1S5, GZF1, TRMT5, ZNF569, ASXL2, SPTY2D1, BLTP3B, ZNF587B, MED13, BACH1, MCM10, ALMS1, BTBD10, COIL, NRIP1, RDX, RP13-685P2.8, EXOC6B, ZNF507, CEP120, ZNF799, NOL7,
MOSMO, VANGL1, ZKSCAN2, RNF2, SIRT1, SPIN1, ZNF484, HSPA8P14, CTA-242H14.1, RP11-244H3.4, NPAT, STIM2, RMP64, OTULIN, COQ10B, ADAM10, SMARCA5, SGPL1, C3orf38, TRIM32, GTF2F2, PPP1R15B, FNIP1, PALS1, HS2ST1
